cAMP-dependent protein kinase activity
Saccharomyces cerevisiae S288C, Gene Ontology annotations

cAMP-dependent catalysis of the reaction: ATP + a protein = ADP + a phosphoprotein.

Identifier: GO:0004691
Synonyms: 3',5' cAMP-dependent protein kinase activity; 3',5'-cAMP-dependent protein kinase activity; adenosine 3',5'-cyclophosphate-dependent protein kinase activity; cAMP-dependent protein kinase, intrinsic catalyst activity; cyclic AMP-dependent protein kinase activity
Parent terms: is a cyclic nucleotide-dependent protein kinase activity
Aspect: molecular function
Evidence codes: IBA biological aspect of ancestor; IDA direct assay; IEA electronic annotation; IGI genetic interaction; IMP mutant phenotype

Genes annotated directly (3):
- TPK1 (cAMP-dependent protein kinase catalytic subunit TPK1): enables, IDA PMID:3036373; IGI with CYR1 PMID:3036373; IGI with CDC25 PMID:3036373; IGI with RAS2 PMID:3036373; 6 more
- TPK2 (cAMP-dependent protein kinase catalytic subunit TPK2): enables, IDA PMID:12024012; IGI with CYR1 PMID:3036373; IGI with CDC25 PMID:3036373; IGI with RAS2 PMID:3036373; 5 more
- TPK3 (cAMP-dependent protein kinase catalytic subunit TPK3): enables, IDA PMID:3036373; IGI with CYR1 PMID:3036373; IGI with CDC25 PMID:3036373; IGI with RAS2 PMID:3036373; 4 more
